Colon (part 5 of 6)
Homo sapiens, Enrichr library Jensen TISSUES

Set type: genes or proteins expressed in a tissue or cell type
Resource: http://tissues.jensenlab.org/

Genes, continued:
NR2F6, PALMD, PICALM, TMEM179B, LYZL1, RAB8A, MIA3, CRY2, CARD16, PRSS45P, GPBAR1, CADM1, USP40, CRYBG1, RSPO2, PDPR, PLCE1, SLC22A15, TXLNA, CD40LG, FOSL1, LMBR1, RASAL1, RAB17, PARP11,
TBC1D9B, RAP1GAP2, BNIP3, PLXNC1, GAS2L3, HERC6, SPHAR, CRLF1, LGSN, PPIC, COX10, OR8D1, RECQL, TMEM106A, FANCI, CHCHD5, IL18BP, LILRA6, IKBKG, TMEM87B, ZNF148, DIXDC1, LPAR5, SEZ6L2, RNASE9,
P2RX3, FUZ, OR10J3, TMEM252, CYLC2, ZC3H11A, ARFGEF3, PLBD2, MKS1, H2AC11, ABTB2, SLC23A1, BZW1, PLSCR4, RBP1, LIMS1, GADD45G, PHKG2, SCAMP2, SRSF9, UACA, AP3M2, COLEC12, MED1, CNDP1,
PIH1D1, PPCDC, PARPBP, LONRF2, MAFB, OCIAD1, RAB11FIP3, MSC, UBE2M, MROH6, USP17L21, AIF1, RCN1, NBEAL2, GIN1, PDE11A, SLITRK3, H2AC14, ENOX1, DYNC2I2, SGCA, XAF1, LRCH3, ZNF519, PF4V1,
APOBEC3A, SEMG2, FUBP1, BCKDHB, HABP4, COMMD3, PTK2, KTN1, MMP11, PRKCB, ODF2L, PTPMT1, ZNF226, ZDBF2, VWA5B2, H2AC21, MKI67, DRG2, RNMT, CYS1, GLDC, POMK, RCCD1, M6PR, CUL4A,
TIMM10B, CDC42BPB, SPATA9, RBMX, CLRN2, FSD2, PPM1H, RPRML, NUP155, HNF4G, STAP1, YEATS2, SIAH2, ZKSCAN3, PLA1A, RSPRY1, ACSS2, KRT83, CPAMD8, RPL22L1, CACNB3, CYP4F3, PGS1, ANP32B, PRKAR1A,
NSG1, CDC25B, GPR153, JAK2, SLC22A11, NINL, BMERB1, PLCB1, ZSWIM2, MOCS1, CRYZL1, DLGAP3, CDH11, EYA2, RCBTB1, C4A, NOX1, PSD2, CD72, SACM1L, CNOT1, TMEM222, EIF1, EIF2AK2, ALG10B,
NUDT17, MPP7, WASF3, FAM27C, OLFML1, NAP1L4, H1-1, SNX8, TTC5, KRT71, LIPC, LPGAT1, SMCO3, ELP6, ZNF365, CCDC81, FOXD4L4, TNFRSF1A, CYP4F12, GALM, XKR8, IL20, EHD1, PRR13, AMY1A,
DIS3, FGFR4, CDC23, C11orf68, HSPBAP1, RTL8C, TMEM54, IPO11, FHL3, TLN2, PDP2, SLC5A3, CNOT7, PLCL1, TAFA4, GNB5, ESM1, TMEM167B, PRR3, MCM6, DCAF5, SEC13, OTUD1, TFF3, ZNF285,
BAHCC1, MST1R, CRLS1, PSG6, ETF1, PSMC5, GIMAP6, TIMM22, XG, RALYL, SLC29A2, SOX6, BACH2, MON1A, CA7, LPP, CACNG6, FAM50A, RRAGA, SRSF7, B4GALT4, PRR23B, ZNF436, NEURL2, ARHGEF6,
RFLNA, TNIP1, BRAF, ACOX2, ARL6IP6, MNT, WDR74, TMEM273, OGN, TCEAL5, GSC2, ISG20L2, HS3ST2, BAALC, ACYP2, BRD4, LIPT2, FAM91A1, FMNL2, DACT3, RREB1, NUTM2A, SLCO4A1, ZKSCAN4, TBC1D26,
GSTA1, RTN4RL2, S100A8, CFAP119, RAD54L2, ANKRD52, FIBCD1, LYZL2, F13B, HSPA1A, KCNH4, ZBP1, SENP8, OR6N2, CKAP2, RPL26L1, QSER1, FPR1, LRRC71, CEACAM4, MOSPD1, RUVBL2, GDPD2, DNAJC7, SAMD9L,
SLC8B1, ZNF440, FAM220A, AGAP2, SAFB, APPL2, ABI3BP, CFL1, CHST7, MED19, NIF3L1, TTF1, ADORA2B, CERS5, ZNF415, PTPA, SYPL1, PKP3, LYPLA1, POGK, ATP9B, TMEM52, KHSRP, PIM1, NEUROD2,
ZMIZ2, CCDC88B, PLEKHD1, LIF, MTFR2, RAMP2, DOK5, BMPER, RPL7, TMEM50A, TEX13B, ISOC1, CILK1, KCNC2, CRB3, TM2D1, LIN9, RAD50, TXN, DUSP13B, MYLK2, NFYB, AGTRAP, TCEANC, HLA-C,
CTDSP1, H0Y6H1, PRKCG, CASP2, FAF2, FAM53C, AARD, CELF1, MAP7D1, CASP7, XRN2, CNN2, TBC1D31, MCCD1, ADH1A, PDLIM2, TRIM24, B4DUG6, ATP6V1B2, ABCB8, TMEM215, DXO, CASS4, FHIP1B, CR2,
UFC1, PRKD2, SLC1A4, FBXL7, EPC2, TDG, SLC25A22, RPL9, GARIN1B, OR5P3, RBM46, ACIN1, SLC16A6, KY, DIO3, SIM1, DLL1, GDF3, PIK3C2B, ARPC4, SGPP2, NBR1, TM2D3, GABRP, JPT2,
FNBP4, RHOT2, ELL2, ALPK1, DNLZ, KRT39, ANKH, MPC1, CRKL, IRF6, CEP85L, PDGFRA, MRPL19, TKFC, SNED1, SPANXD, RIMS2, CFAP77, SLC9B1, MAL, RNF186, CALM1, RICTOR, ANGPT4, CGN,
PITPNB, PRMT8, IDUA, FNBP1, HEATR5A, TNS1, CLCN3, MRPL37, CARHSP1, THYN1, CFAP298, SLC39A7, FARP1, MYO19, SAFB2, R3HDM4, RP9, PSMC1, XPO1, CTAGE9, AXIN1, VRK3, LCN12, WDR83, RACK1,
POLR2L, TMPRSS11B, SFXN3, BTN2A1, IFRD2, FPR2, FZD8, EMID1, IFT122, MKRN1, CEBPG, DTYMK, TMEM178A, DDX47, TBC1D3H, SIGLEC15, CCKBR, KIF1A, RRM1, HKDC1, SNX6, TMEM44, ST3GAL2, TDP1, SOX9,
USP50, KRT7, SYCP2L, WDR37, KLHL2, WDR46, PHB1, BCL2L11, SVIL, NEK10, AMZ1, POLD2, PKP1, IBA57-DT, PABIR1, B9A019, ARB2A, OCLN, FUT5, FAM47E, MTMR4, PLSCR3, MFAP3, RSL1D1, RPL10A,
SLC9A3, ATP5F1C, ANGPTL2, NEK4, FOXD3, XIRP2, MIR1-1HG, TIAM1, OSBPL11, PER3, WDR41, TMPO, HNF4A, AGO3, DAAM1, RUNDC3A, MMRN2, DCAKD, ANKRD61, SEC14L2, TNFSF10, NCAPG, ANKRD30B, MCF2L2, BTN3A1,
PRM1, MUCL1, HEATR4, CKB, ADGRE5, SLC60A2, SLBP, MAGED4B, GNRHR2, TRIM46, AKAP11, SEMA4G, APP, TEX15, CLIC6, SBNO1, COX8C, USP9Y, HOXB9, TBCE, SELENON, CDKN1A, NCDN, TEX261, NOVA2,
JUP, TDRD1, AMIGO3, CENPW, CSDC2, HOXA10, ADCK2, SUPT20H, RALA, KRTAP21-3, AKR1C3, MRAS, H3BQZ7, MICOS10, SNCAIP, ZNF672, SETD7, RTP3, PIK3R1, CFAP418, DDX6, BTLA, F5H5A5, ELP4, COL20A1,
ZDHHC14, AGMO, UBAP2L, FABP12, PRSS54, MON2, GATC, ARHGEF17, HEXA, SUB1, CCT8, SFXN4, APOH, SASH1, MAP1A, LINS1, LRP3, SLC7A3, ACSL4, DPH5, EXD3, NPFFR1, OXCT1, SLC6A14, SLC4A1AP,
TSBP1, PPARA, MTA3, LYSMD3, CERS6, OR1M1, PEAK3, SULT1A2, C1orf52, DBT, EXOC6, OR52D1, SYT10, OMD, POLE2, LGALS9, VWA3A, C9JKK2, CHORDC1, GJB2, ZNF791, UBLCP1, RNASE1, CYYR1, POU2F3,
NR1D2, NUSAP1, MAML1, NPLOC4, MEIG1, MSL1, MTMR6, OTOP3, APOL2, AP2B1, IL2RB, RGS1, ZNF701, LGI4, PHF5A, CFAP70, NDUFA5, RORA, HARS2, RBBP5, TIPRL, RPS6KA2, DBR1, ACBD4, HRCT1,
BGN, CPSF4, ZNHIT1, EPHB6, ZNF214, TPM4, ABCF3, R3HDM1, LOC100132247, PPP1R1A, UBE2A, ESPL1, PRIM1, EPHA3, MTDH, CLIP1, GOLGA8O, BEAN1, APBB1, NDUFA10, GDAP2, LDHAL6B, CCDC121, FECH, VEPH1,
TSPAN18, TUBAL3, CARM1, ARHGEF25, A8MUH5, ENDOG, NPY2R, CD27, KIF16B, OR5A2, MED7, MORF4L2, SSX1, MRPS28, SLC39A13, RMND5A, TMTC3, VWA1, EIF1B, ALG10, GPLD1, HYKK, SSTR3, PRMT7, NHSL3,
ZC3H14, HAPSTR1, CHST14, CCDC28A, CASTOR2, IER5, PROSER1, RRP1B, KCNE3, FGD1, CLPB, FHOD3, SEMA7A, TIMM50, ZKSCAN7, CMKLR1, SRSF5, TECPR2, BAG1, BARHL1, RXRG, HAND1, GNB2, VEZF1, MBNL3,
C2orf69, LTA4H, KBTBD6, THAP8, TANC2, LOC388813, LIAT1, FMO5, PTGDR, SAXO2, SERPINA3, GPATCH4, CSN2, ZNF528, PARP10, VDAC1, NME8, KLRC3, PARP16, KRT24, LRIF1, CNR1, CHAMP1, KCNK15, HDAC10,
SMU1, ANXA10, SERINC2, TMEM126A, H2AX, NPPC, DPY19L4, TBL2, C1QTNF7, HLA-DRB1, CST4, CDCA7L, TCF4, EFNB2, TBC1D19, NUDT2, LPAR4, MUC4, CLVS2, SLC5A1, RARG, PATL2, TRIM3, ZNF23, ELN,
CCL8, CEP250, RGL3, GJB6, LIPA, CCNY, RHNO1, ZKSCAN5, DCST1, IL10RB, DOCK11, ZSCAN23, RPL39, MCM3, EP400P1, NMB, IGSF11, CDKN1B, OSBPL10, MTFP1, FBXO16, SLC2A2, TRAPPC2L, NDUFS1, ITGB2,
KCNH5, DUSP1, EXOC6B, CNDP2, NET1, GPR63, FCHSD1, CYC1, GPATCH11, SIGIRR, MUC5B, SLC25A19, TUBGCP2, USH1G, CDC42EP5, SLC5A11, SPHKAP, HDAC6, RFLNB, UGCG, SERPINE1, LGR4, SPATA18, DCTN2, SSBP4,
HSD11B1L, TMEM181, SFRP4, OR51T1, SUMF2, NBPF10, OR2T1, FNDC4, EIPR1, C21orf91, SEC31B, PURB, NPY1R, C8orf76, ADAMTSL2, OIT3, FGD2, SATB1, GRM1, GALT, GPR156, NDUFA9, MMP24, NDST3, MYO1B,
KCNJ12, LACTB, IFI44L, ATL3, INTS6, SPTBN4, MRPS17, PRF1, BCAS2, ARNT2, UNC93B1, RNF41, QRSL1, FBXO22, SELENOK, AP5M1, PARL, HES4, PLCB3, ANKEF1, CSNK1D, VPS26A, TSLIG2, RBMXL3, SCG3,
SHROOM3, ENO2, PLPP6, KPNA3, COQ9, IFITM3, UBIAD1, RTP2, HCCS, ZNF212, YI029, RAD51C, BMP6, THG1L, LSM14B, Q1AN28, SURF2, FAM24A, RNF115, TBX4, NEK11, KMT2E, MYBL2, MIF4GD, CCNH,
H2BC21, DAAM2, CPN1, UPF3A, HAVCR1, SFT2D3, CPNE9, GPR160, MCMDC2, HS1BP3, TMEM107, KIF21B, MIS18A, ZNF185, PLOD3, FAM219A, KRT19, HAVCR2, HINFP, HGFAC, TUB, FASTKD2, TGOLN2, KRTAP2-3, SLC14A1,
CAMSAP1, SLC43A1, ARMC3, A2M, GTPBP8, VEGFC, BIN1, LYPD1, DBI, KCNIP1, ITGB7, ISG20, AKAP1, FOXH1, LRRC20, WWP2, DUSP22, GAD2, BIRC8, SELENOV, GPATCH8, FERMT2, COXFA4, NFIA, SPN,
KLHDC2, IFNA8, TMEM185A, DPF3, ZNF280A, LRIT2, MOV10, ALDH1B1, KIF3B, ABL2, H2BC18, NMI, JAK1, NDUFS8, ZMYND12, DPPA4, SS18L2, MED14, DCAF6, ZCCHC10, OGFOD2, LRCH1, GGH, DISP2, TAC1,
SPINT2, DRC10, DIP2A, LRRC40, RASGEF1B, VCL, COX5A, MAP3K2, ABHD12B, PPAT, MARCHF4, CMBL, ZBED4, SH3BGRL2, RUSC1, SLK, VWDE, CNN1, PIN1, RSPH6A, PARD3B, MMP1, ECT2, G0S2, COA3,
AL354898, APIP, H4C8, LOC400891, USP25, RCAN3, APRT, IRF5, FRG1, DLEU1, TJP1, PLSCR1, ARRDC3, POMT2, BMP1, EBNA1BP2, ZIM3, P2RY11, DRICH1, HTR4, FILIP1, TTC3, SCPEP1, KCNJ4, RAB3IP,
IL12A, BTK, PSIP1, CUX2, OR10A4, NOL6, ABCG2, PLAA, RPA1, RARS2, MS4A5, FBXL5, DELE1, COQ7, CIROZ, PHETA1, PIK3IP1, STPG4, NPEPL1, MAGEA4, TPPP, SOCS1, KCND1, HRAS, R3HDML,
TNFRSF9, CFHR1, CSF2RA, PYCR1, AHSA1, ZNF653, NFIC, CDON, ASCC3, NYAP1, FBXO25, HGS, C19orf33, TP53RK, CHST3, CAMK2G, AQP7, CA5B, FMN2, NREP, LY6H, ARMCX4, PRKAB2, ERBB2, PTPRK,
IGFBP2, ELP1, GARIN6, HYOU1, CYSTM1, NDST2, H4C1, PPIP5K1, TGM2, ANO1, PALB2, FAM50B, CNPY2, LOH12CR2, DNAJC13, KRTAP9-8, UBE2L3, YWHAQ, PARN, TMCC1, PIWIL4, ARHGAP12, ASB15, MRPS33, HGH1,
HDHD2, SEC16A, SPINK5, ZFAND5, WDR53, ANAPC15, OTOR, MANSC4, IHH, MUC17, E2F2, BEX2, C1orf198, XRRA1, NUBPL, ACADL, OR10Q1, PHKB, DUSP2, GPR161, GET3, PHLDB1, GPR82, ATP8B3, ZC3H8,
MS4A1, ENAH, H7C4H0, SLC9A4, ATPAF1, CERT1, OR2T10, CKAP5, MT-ND4L, STMN2, TAL2, GPCPD1, NKPD1, TSEN34, NCS1, CCDC127, LONP2, FBXL16, MMP28, MBD6, GCLC, SPAG1, SLC39A10, RAPGEF2, XRCC6,
NDUFA6, CHGB, CEP44, KIAA1958, DGKA, TMEM52B, TRIM60, ABI1, CNPPD1, SSH1, FAM194C, MTHFD2L, CTDP1, IL38, ANTKMT, SPTBN1, DRC1, GEN1, CYP2D6, FRMD3, LETMD1, BAG2, ACTB, CTNND1, VN1R2,
SLC30A1, CTNNB1, VARS2, SH2D1B, FAM76B, CPXCR1, MTCH1, MTHFD2, PABPC1L2A, ARMC2, TMEM200A, WIPI2, MRPS10, TRUB2, SLC17A6, VSIG1, NR2C2, THOP1, ZNF585A, POLD1, GGCX, PSTK, CLPS, TRIM38, ATAD2B,
SH2D6, STK36, SCAF1, PYGL, LRRC37A3, NANOGNB, WLS, SLC17A7, PSMD7, HLX, CCDC171, ZNF366, CNBD2, MMP3, PPP2R1B, ASB16, NIFK, C9orf78, LHPP, GMNN, TADA1, KCNA10, PROX1, SMAD5, CCDC85C,
SPINK4, CDR2, SERPINB4, PLEKHO2, DDC, AMER2, MT4, PYURF, WDFY2, CD79B, SNIP1, UBQLNL, SLC27A3, ALPG, ZNF493, SLC10A1, COL11A1, GIMAP5, ADCK5, ATP6V1G2, ATOSA, TIPE3, MRPL53, PRSS50, EFR3A,
FBN1, BMI1, THAP1, EPB41L3, XKRX, H4C11, PGF, GCC1, ZC3HAV1, ZNF165, PLD6, ABCD4, MTF1, SEC61A1, TBC1D8B, PBX4, TLK2, NAA11, NPRL3, ACSL5, PLA2G2C, MTMR10, IZUMO2, CCDC85B, BBC3,
AC145212, DDIT4, TFPT, KDM4A, GPD1L, SLC22A25, ARL17B, NDUFB1, TRRAP, EIF4E2, ZNF544, UBE2E1, HADHB, RAVER2, C4orf36, RND3, ASB3, SLC51B, SRGAP1, FKBP2, AIMP1, TTC32, PAK6, SLC52A2, PLA2G1B,
SMPDL3B, PTCHD3, KIF22, NSDHL, NUCB1, ADAMTSL4, MTERF2, NDUFAB1, IL2RA, RBM18, SHTN1, USP20, IGHMBP2, MAN1B1, GARS1, PASK, DDO, ACKR4, TXNDC12, KLHL4, ZNF117, TTLL1, SPMIP9, ZNF418, TUBA4A,
ACSF2, TNNC2, ESRRA, EGR2, C2CD5, TLCD2, SCNN1A, TIMP3, SNX19, IL17A, ATP6V0A1, KDM5A, CCL4, TRIO, ZNF587, PERP, MYH7, SULT2B1, NLK, LMO3, DHRS7, MCAM, MPI, REPIN1, NTRK2,
CCL1, NUP62, PNPLA3, ESAM, PSME2, PYY, BTBD19, ARFGEF2, VPS39, KDF1, TRIM74, GH2, GJA4, NONO, STAT4, MOB2, TBC1D2B, PEBP1, AJUBA, PSEN1, RPS3, GAS2L1, ZNF134, DMP1, PLAAT1,
RILP, MBNL2, PPEF2, CHCHD1, HTR1E, TINF2, USP14, KCTD19, DTD1, KLHDC8B, TIGD1, HSD17B1, SUSD3, SFXN2, PRR29, FBXO28, NOP9, NFASC, USB1, SEC14L3, NTMT2, CLEC4A, CXCR5, GPS2, ADNP2,
LINC03042, KCNJ3, ZBTB17, STRADB, ZFP30, TUFM, NMS, KCNJ15, BAAT, UPF1, LAT, ZNF207, HEMK2, C8orf48, OR7E24, F10, COG5, KRT82, ERVFRD-1, SLC25A48, PRRG2, PLS3, SEPTIN1, SLC35A5, PSMB1,
PI3, ZSCAN22, LGR5, ZNF808, GSK3B, KDM4B, MLLT1, RGPD4, SLC39A5, BMAL1, KLHL35, CECR2, DUOX2, FAABTP, PPFIA4, FBP1, ZNF33A, DMAP1, TRAF3IP2, MCM8, P4HA3, ABCE1, CANT1, SLC7A1, POLG,
MTHFSD, DGAT2L6, PAPLN, TC2N, RWDD2B, CNTNAP1, B4DH84, IL18RAP, SELENOT, RIPK2, IL36RN, ICOS, TRAPPC1, HECA, SEC22A, CLASP2, SLC25A28, CYP4X1, BTNL2, PICK1, LMBR1L, UBD, SPRTN, USP5, KREMEN1,
MRO, F8WER4, CXCL2, DMRTA1, UBL4A, LRRC17, PPP1R14B, ACKR5, CNEP1R1, IP6K2, ABL1, ZNF277, IL36B, MALL, EMC4, SKP2, MRPS34, ASTE1, SPANXB1, UNC50, PIK3CG, RPP25, KCNC1, CIMIP2C, LARGE2,
HSPA4, TIGD7, H4C6, OTP, HOXA13, ARHGEF35, MT1F, ANKRD46, SPDYE4, TRMT10B, MYG1, TSC22D4, GTF2A1L, SLAIN2, SMAD4, B3GNT1, FRYL, PHOSPHO2, BPIFA3, MYRF, ASS1, TMEM14A, GOLIM4, ARRDC4, LOC151174,
MRNIP, CHD4, WDR6, THBS1, NUDT16L1, VAV1, KRTAP9-6, APOL5, SLC22A1, CENPB, SYNGR1, SLC37A1, OR2A7, PLEKHB1, EIF2S2, ELMOD3, IFI27L1, SENP7, SDHAF2, DYNC1LI1, UBFD1, CC2D2A, SBF1, LRRTM1, KCNJ2,
SLC29A1, ZNF189, CCND3, SLC7A8, MED28, CLK2, FBXO21, BCL2L14, PDCD10, PRIMPOL, MVP, NRXN2, CCNL1, DDX24, SKA3, ARSG, KRTAP5-1, ARNT, HAS3, TMED10, CCDC190, AEBP2, DEF6, UBE2H, E2F7,
DEPDC1B, KRT9, IQSEC1, PKDCC, DHRS3, DHX37, COL6A5, SUMO4, TWF2, FER, MYOM3, TLN1, OASL, PBX3, GJA5, JADE3, PTCD2, YWHAE, WDCP, RXFP3, ZNF211, ORC5, KIAA0825, HAUS2, CLASP1,
JOSD2, OR4P4, SAMD12, PFKP, ZNF175, CENPU, RSKR, RABGGTA, YWHAZ, SLC25A45, NRBP1, ADAMTSL3, KIF17, PDIA6, CDKL3, ID3, MTMR9, DNAJB4, ZNF2, CNIH2, TET1, SAMHD1, MIR9-1HG, AKAP3, ZNF431,
UBP1, GRAMD1A, MEIOC, CELA3B, DPYSL4, DENND1C, AKR1C4, IKBKB, TFR2, SPEF1, IFI27L2, PPRC1, LSM7, TPM2, AURKB, PDS5B, TDRD9, AZIN2, TRIM11, SPX, FOXD4L6, NRF1, LPAR6, PNMA6A, MICU1,
ALDH6A1, CFAP126, EML3, PTPN9, YT011, PPP1R3G, SENP6, PAGE2B, FAM3C, FCAR, ZNF703, CLUH, CNBD1, CPD, UBXN6, CWC27, HCFC1, CTHRC1, REL, ATP6AP2, ANKRD31, IGDCC3, OR5T1, NXNL1, PGM2L1,
EXD1, SP140L, RPGRIP1, EPX, TP53AIP1, MFHAS1, MYO10, GARRE1, MTAP, APOBEC1, KCNJ13, SNX24, FOXD4L1, CAVIN3, OSGIN2, SBF2, SERTAD4, GEMIN2, CHMP4A, KPTN, BRCC3, ZNF90, LRRIQ1, PDZK1IP1, PEX5,
OR2K2, MED30, SPINDOC, ZNF846, OTULIN, ZNF266, WDR45B, RNF17, GAGE12H, ADAMTS9, NF1, GMPS, ENOSF1, ZFAND1, GNAT3, FRG2B, GRID2, ATG16L1, PLAAT5, NEUROG2, DDX1, PVRIG, SDHAF4, ZNF697, DHX29,
COTL1, IL40, EDNRA, ANGEL2, FANCD2, SLC39A2, MS4A6A, CACNA1A, DCC, PSMD3, C1orf74, HMGCS1, SPAST, LINC02693, PRR33, ALDH5A1, PGAM1, CSTF3, IMPA1, GREB1, F11R, ZNF684, CS, TRIM55, SCGB2B2,
DLGAP2, STYK1, TDRP, FGFR3, ZMYM5, NHLRC3, LILRB3, GARIN4, EXOSC9, TLCD3A, HYI, POSTN, CCDC14, SUN3, KIF3C, PLEKHG2, LCN8, IL5RA, ACAP3, ATP1B3, ZNF700, ECHDC3, USP17L13, LAMA5, NEURL4,
GMEB1, APOBR, NOP14, ZMYM2, RIMBP3B, SNX14, KCTD11, FAM20C, SLC4A9, INPPL1, CHL1, EFCAB12, DDT, MROH1, IGBP1, SLC9A1, KCTD2, IRAK4, MYORG, MDH1B, ARHGAP20, CRTAP, VASP, BTF3L4, TREM1,
USP39, ZSCAN29, GALNT12, ABLIM1, PKN1, REV3L, GPR174, ADGRE2, TYMSOS, ELAPOR2, DENND4B, BLTP2, SLC31A1, C19orf12, DHFR, CCDC170, GSG1L, SAR1B, LTK, PXMP2, CCDC43, ZNF420, MANF, ROBO3, KPNA7,
B3GNT3, ZNF24, CSMD3, TBC1D13, MOB1B, ABCA9, AAGAB, OR8U3, EDN2, ZNF649, CASKIN1, CISD1, ZSCAN2, FUT3, TRIM25, CCDC9B, PARD3, TSC22D2, NCKAP1L, AQP8, ABCG8, RNF32, TSR1, TRIM69, ZNF391,
PRR9, RAB41, ZNF438, SEC16B, ZC3H11D, LDB3, RAD17, SAXO5, GPD2, SLC71A1, CTDNEP1, ZNF85, DEPDC4, MZB1, SKIC2, SLX9, TRIM41, TANGO2, TRIM28, CDC34, ZNF845, TAS1R1, CLSTN3, DHRS4L2, POLR3A,
SMAGP, SLC49A4, NAA10, PSMD6, YJU2B, CHD7, PP2D1, FITM1, CDNF, TIPARP, CASP4, TSPEAR, KRR1, OCRL, DDHD2, CCP110, LINC01549, KCTD13, ELMO1, CMPK2, TEP1, ZNF575, RPUSD2, BET1, ARFRP1,
CNTNAP2, SRM, PLN, RINL, CYSLTR2, NHLH1, TMEM80, ABHD11, IFIT1, NFATC2, MVB12A, ANKK1, TRIM51, NXT1, CEP57, PROSER2, HSF1, CDC42SE1, ALYREF, SNX27, CALHM4, ANKFN1, NAV3, LSP1, TSPYL2,
ERO1B, CD200, FLG2, GMEB2, DNMT3L, BRS3, STXBP1, MBD4, TMEM218, METTL18, SLC25A31, ATP4A, PDILT, DHFR2, PSG4, SLC17A5, EIF3G, C8A, CD274, POLR2G, RARRES1, TRAP1, ZNF792, CT83, BPIFB2,
INTS7, ZNF804A, SIK3, NAA16, DDX21, INTS8, MARCHF7, RNF112, RPL30, PHF14, AGO1, NDEL1, MAEL, NSUN7, SLC38A5, MYO5B, OR4X2, DISC1, GSDMD, PTN, SMUG1, DDB1, PABPC3, ORC3, OTC,
ATRIP, PTDSS1, PCDH18, DNAJC30, ADA, ZNF76, IL10RA, PHTF2, ERO1A, CBX2, RHOC, ATOSB, ZNF711, NOP16, ZNF599, RAB7A, NAALAD2, LANCL2, ZFP28, SPRED1, STK4, TEX10, PDE6A, TAFA5, OR51E2,
SLC35A2, ZNF592, RSBN1L, LATS1, TMEM182, PCSK4, SLC25A36, ETS2, ART5, TFB1M, ZNF321P, FLII, ANKRD13A, SRGN, ZMYND10, ENGASE, NIPSNAP3B, GYG1, TRIM5, OXER1, GLP1R, PDE5A, LRRC41, CAPN2, NECAP2,
SERP2, EXT1, GRIK1-AS2, FBXO7, H3C4, WNK1, RNF185, ATP6V1H, ZNF813, PTPRJ, SCAF11, STK32B, HHIP, HNRNPF, P4HTM, RPS12, NDFIP1, DNAJB2, METTL5, KIF4B, CYP4Z1, NOG, KIF2B, SEPTIN2, GID8,
BTN3A3, CTSH, DLGAP5, HAUS7, AP1M2, PRADC1, SLC25A4, DSTYK, FNTA, TRPT1, CAPSL, NEUROD4, MICU3, ECD, JSRP1, LAMP2, MIDN, MSI2, RPS10, C6orf52, PLAAT4, MYLK, PTTG1, DARS1, LAD1,
CCDC167, ASAH2B, CADPS, NEU4, CENPS-CORT, CHCHD6, MRI1, UQCC3, CMPK1, CPSF1, SMPDL3A, KRT33B, MRPS15, F6X152, OSM, C3, RFNG, EVX2, ENDOD1, RNF43, LIMCH1, LNX2, G6PD, ITIH2, HNRNPA1L2,
NCAN, SYTL1, SLC35E2A, E2F5, AP3M1, SNX17, MARF1, RMP64, APEX2, IPO13, NOAZFP, DEFB112, ZIK1, LENG1, HOATZ, TLE4, ZSCAN32, SLC20A2, KCNE4, NUTM1, GNG5, TCEA1, CSNK1G3, TAGAP, MRPS18A,
CT47A12, CMIP, PLA2G4F, ITIH3, PNO1, ANTXR1, AGAP1, PRPF3, PCDHB14, TTBK1, SAXO4, CCDC172, TSPAN7, TARS3, SERPINA7, TMEM267, SNTB1, SH3TC1, TAAR5, DPH6, VWC2L, PDCL, ACE, FTMT, ASPRV1,
PLA2G12A, TOMM34, UBE2B, SUSD2, PRUNE2, FSIP1, FAH, PCNX1, NDC80, GPC5, GTPBP4, MAD1L1, PLXNA4, CCNE2, AP5Z1, PRPF40B, KLRD1, ZNF221, BRAP, PPP2CA, PIGL, ARFGAP2, PEX16, CCDC47, FGFR1OP2,
CCT3, NOTCH1, KRT84, CLEC4G, HDAC5, PYGO1, RTN4R, DOCK6, EIF3K, DISP3, HPN, B3GNT5, FAM86B2, UTP14A, LRP4, GINS1, VPS4A, GLI3, AGRN, CHMP5, WNT5B, DDX39B, PHF21A, RPF1, ING3,
SPOUT1, PGBD4, YKT6, SLC71A3P, SCAF8, PDZRN3, PACSIN2, HACD4, DTX3L, CHMP7, THY1, FASN, CCDC63, CEP97, HMGA2, SLC41A1, KRTAP24-1, TRAPPC14, MLLT6, IPCEF1, RNF128, PADI4, B4GALT3, RANBP1, AC115618,
GNPAT, SACK1G, NLRP8, LBP, DOCK7, SHB, PLPPR4, KCNN4, PRSS21, USP8, FAM167B, TTC27, TTR, RAD52, MIER2, SOSTDC1, RIBC2, VPS4B, NHERF2, HIBCH, SLC1A7, PSME1, DDX56, E7EPV4, KCMF1,
COPS4, ATF5, SPIN4, SDK1, IFT46, ZNF14, IL1RAPL2, PANK3, CHP1, EPS8L3, DNM1L, PISD, BAG3, TLE6, EFCAB11, NDUFA8, ZNF17, LYPD6, POLB, AKAP12, PTPRF, SDR9C7, LRRC45, EZH1, ECHS1,
SLC25A20, MPV17L, ANAPC16, SLC16A13, ATF3, OR8K1, CCDC13, MIGA2, EXOC4, ATG4C, AKAP19, COLCA1, A1BG, CSNK1G1, ZNF75A, ATG7, CCDC97, C6orf132, TTC19, IMPACT, LURAP1L, LAPTM4A, LPCAT1, CD1E, VPS45,
TPR, NAGK, NUDT8, ANKRD12, ENAM, ITPA, TREM2, STIM1, LTB4R, ICE2, SIN3B, ADIRF, MOB3A, CRAT, SACK1B, TSN, GARIN3, ZNF552, EPB41L4A, NAV1, ORC6, ADGRE3, CDKN2C, SH3TC2, IL37,
DDX11, ADAM23, TEX47, TRDMT1, SFTPB, CNKSR2, SCAMP4, LY75-CD302, HELT, DOK6, RUBCN, IGFBP5, FLNC, GLRX2, SMARCD3, COA6, PLEKHN1, CAPZA3, PNMA8A, AGO4, ADPRM, GRAMD1B, ZNF655, ADAM15, MBTPS2,
UTP14C, ADCYAP1R1, HMGB3, LIPK, SPATC1, GTF2H2C, EXOG, AFG2B, RSL24D1, ITPK1, CD163, ZSCAN16, TNFRSF18, NANOS1, SEC24A, DUSP14, ZBTB46, PHF2, FAM13B, TECR, SLC36A1, SLC35A3, GSX1, FLT4, MED21,
HHAT, GFI1, SERF2, RNF7, ARL8B, SGO2, AVEN, ABHD16A, TCF19, PNPLA1, CFAP251, LYZL4, RBM34, SLC39A1, COL4A5, TCF15, UBE4A, ANKRD34C, PHKG1, TPP2, FGR, DACH2, PPA1, RPS5, PTGS1,
MCAT, HCN1, CD244, NOL3, DUS2, SORT1, PIGW, RBM12B-AS1, CHRNB1, ATF1, RUBCNL, NT5DC4, NLRP9, RNF149, HOOK2, GPATCH3, NKX2-8, TARM1, VSTM2A, BACE2, PRX, NT5E, EMC1, BTN2A2, BLNK,
POMZP3, C11orf65, KYAT1, RNASEK-C17orf49, HPSE, CSF1R, KATNBL1, TCN2, CADM3, USP11, LOC100996643, NAP1L3, AGO2, VPS25, GAREM1, DLX3, DNAJC19, PHF7, ACOT8, MYO18A, AHSG, CRPPA, PODN, BGLAP, MX1,
NAA25, PHGR1, EMILIN3, FYN, RETREG2, FGF13, E7ENT1, LRP11, ATP2B1, KLRG1, PPM1A, CDH22, ATP5F1A, IL17B, SLITRK5, C4orf50, BHLHE22, CHADL, PCDHB16, TEX22, LIX1L, DDRGK1, HUS1, EAF1, SEMA4F,
SV2A, GTF2I, GOLGA7, ABCA1, NPPA, SLC10A4, MYH13, ZNF264, PAN2, SPIRE2, DPPA2, PIEZO1, ADIPOR2, AFM, KCNQ3, NANOG, SMIM23, BAK1, BRINP2, BATF, ISCA1, FOSB, SPECC1, CXXC5, HOXB-AS3,
CHMP4C, SERPINB6, PEX7, WWC2, NDUFC2, DERL2, ERICH2, NUDT4, CLP1, GINS3, LOX, ULK4, ZSCAN31, SMCO4, CD99, IL22RA1, HSD17B11, RAE1, ZNF337, MFN1, NLRC4, CEBPZ, ETV4, ZRANB1, BICDL2,
PABPN1, LMOD1, IFT172, MIPOL1, IFT81, FP15737, WDHD1, CDS2, P3H1, KLC2, AMD1, DENND5A, ATP5F1E, UPK1B, TRIM17, KEL, NHSL2, ZWINT, CABP4, PBXIP1, TACSTD2, TFPI2, NOCT, CDCA3, ACP7,
ZNF69, VMA12, C5orf15, TNKS, FAM241B, TRIM61, NLGN4Y, CAD, PCYOX1, POC5, GCHFR, CCDC57, MDH1, TMEM258, TMEM231, TMEM43, PKP4, LIPM, TRIB3, LRRC32, FAM3D, ADRB2, SLC25A21, TRAPPC11, BCOR,
NCAPG2, ERI2, BAG4, KHDRBS1, ATP6V0C, ATF6, HSD17B10, NPR2, VAT1L, ITPRID1, SMYD5, SYVN1, C6, AJM1, ZNF345, POLR2D, SLF2, TWSG1, DCHS2, ADPRS, ITLN1, LIN28A, P4HA2, PLEKHO1, MAGI1,
PSMC4, NT5DC1, IFNA14, ZNF638, TMEM204, GAS1, SEC23A, SALL1, NINJ2, EFCAB3, HDGFL1, EN1, EIF3F, SGCD, ZBTB20, SSB, TNFSF13B, COL8A1, RNF216, 61E3, ERRFI1, CD2AP, ERCC5, VWA2, EEFSEC,
CCDC9, RTBDN, WFDC8, IGFLR1, NLRP1, NDUFAF3, HLTF, BRD2, SCN2A, DPM1, GPR22, ARMCX5, SLC45A4, UCP2, SLC5A4, LAMA3, C7orf57, WIPF3, HNRNPM, EMP1, H4C5, DCHS1, RPGR, ARID3B, ZNF251,
ATP6V0D1, SLC35B2, GSG1, WASHC5, PPP6C, HSD17B7, TGM4, USP17L20, ZNF814, HIP1, ST7L, SLC38A12, RMC1, GAS2L2, RASSF4, PPP2R2A, DCAF4L2, MAGED2, KDM3A, IKBIP, LPXN, NQO1, WDR43, C1QTNF6, GYS1,
ACSM2B, POM121L2, GAS7, ZNF664, GATAD2A, VDR, CCDC180, SYNGR2, UPF2, MOGS, AMDHD1, SLC41A2, LMTK1, ARRDC2, AAMDC, ITPRIP, GUCY2C, MMGT1, PRDM14, OR2C3, GLIS2, MYOT, MEOX1, ABCB4, SNX5,
C3AR1, NUP54, SMO, ATG10, TMEM67, RNF182, NAT16, TRMT13, ALPL, B4GALT1, ACAP1, TFEB, PTK6, TFAP2B, STXBP6, NAPRT, HNRNPAB, C19orf25, ASL, MED18, CNOT9, PCYT1B, KNSTRN, PHYKPL, ID1,
L2HGDH, ERG28, ZNF503, CCDC122, OGFRL1, RGS4, SEC63, RCOR2, MAGEE2, TRAF3, GPRC5C, CCDC117, EIF2AK3, SAMD14, IVNS1ABP, BAMBI, DTWD1, GSTO1, MRPL10, TAOK3, ZMPSTE24, GALNT3, SRC, CLEC2D, ZNF287,
MZT1, IMMP1L, GLRX5, CORO2B, E7ENX8, CIAO2B, CRACR2B, DAZAP1, ZNF586, IER3, CRACD, XRCC4, PLAGL1, TFDP3, TRAPPC10, ZNF524, IFNA21, AQP4, PLK3, LOC100134091, APBB1IP, NPY5R, SPON2, SNAI3, PGLYRP1,
SLC15A2, LOXL4, MACO1, CNTROB, SHPK, PILRA, IFNA7, AKR1B1, ARL15, ZNF197, GNG4, CCM2L, PRR11, TNFSF15, TMEM196, CSRP1, FDCSP, OPRPN, ARID4A, VHL, CPSF4L, CAMKK1, HSPH1, ZNF141, SPCS3,
SCARA5, OTUD7B, AP1G1, POP7, GON7, CCNB1IP1, GPAM, ADGRA2, ENTPD5, SYCP1, OSTN, KLF9, PPM1N, SSH2, BCORL1, SELENBP1, FERD3L, ASB16-AS1, OSTF1, ALG12, CFAP210, TCAF1, ANKAR, FRMPD2, VEGFA
